# glyceryl-ether monooxygenase activity

Organism: Gallus gallus
Source: Gene Ontology annotations
Aspect: molecular function
Evidence codes: IBA biological aspect of ancestor; IEA electronic annotation

Catalysis of the reaction: 1-alkyl-sn-glycerol + O2 + (tetrahydrobiopterin/tetrahydropteridine) = 1-hydroxyalkyl-sn-glycerol + H2O + (dihydrobiopterin/dihydropteridine).

Genes annotated directly (1):
- AGMO (alkylglycerol monooxygenase): enables, IEA; IBA

Identifier: GO:0050479
Parent terms: is a oxidoreductase activity, acting on paired donors, with incorporation or reduction of molecular oxygen, reduced pteridine as one donor, and incorporation of one atom of oxygen
